Organism: Homo sapiens
Source: Rat Genome Database disease ontology annotations (part 1 of 3)
Further genes annotated only to more specific terms: 1788
Evidence codes: EXP inferred from experiment; IAGP association of genotype and phenotype; IDA direct assay; IEA electronic annotation; IEP expression pattern; IMP mutant phenotype; ISO sequence orthology

Genes annotated directly (391):
- SP110: IAGP from ClinVar PMID:25741868
- MRTFA: IAGP from ClinVar PMID:28492532
- PEX6: IAGP from ClinVar; IAGP from ClinVar PMID:25741868
- RB1: IAGP from ClinVar; IAGP from ClinVar PMID:25741868
- CNTN6: IAGP from ClinVar PMID:25741868
- USP18: IAGP from ClinVar PMID:25741868
- CPS1: IAGP from ClinVar; IAGP from ClinVar PMID:25741868
- LAMA5: IAGP from ClinVar; IAGP from ClinVar PMID:25741868
- HR (HR lysine demethylase and nuclear receptor corepressor): IAGP from ClinVar PMID:25741868
- PACS1: IAGP from ClinVar; IAGP from ClinVar PMID:25741868
- NPRL3: IAGP from ClinVar PMID:25741868
- MTR: IAGP from ClinVar PMID:25741868
- COL12A1: IAGP from ClinVar; IAGP from ClinVar PMID:25741868
- PLEKHM2 (pleckstrin homology and RUN domain containing M2): IAGP from ClinVar PMID:28492532
- TRPV4: IAGP from ClinVar PMID:25741868
- CTR9: IAGP from ClinVar; IAGP from ClinVar PMID:28492532
- TNF: EXP from CTD PMID:15675481
- PMS2: IAGP from ClinVar PMID:28492532
- ANKS3: IAGP from ClinVar; IAGP from ClinVar PMID:25741868
- NUP93: IAGP from ClinVar PMID:25741868
- VPS33B: IAGP from ClinVar; IAGP from ClinVar PMID:25741868
- LMAN1 (lectin, mannose binding 1): IAGP from ClinVar; IAGP from ClinVar PMID:25741868
- TNNI3 (troponin I3, cardiac type): IAGP from ClinVar PMID:25741868
- ALDH18A1: IAGP from ClinVar PMID:25741868
- CACNA1C (calcium voltage-gated channel subunit alpha1 C): IAGP from ClinVar; IAGP from ClinVar PMID:25741868
- IL17RC: IAGP from ClinVar; IAGP from ClinVar PMID:25741868
- LACC1: IAGP from ClinVar; IAGP from ClinVar PMID:25741868
- MOCS1: IAGP from ClinVar PMID:28492532
- COL3A1: IAGP from ClinVar; IAGP from ClinVar PMID:25741868
- COL4A1: IAGP from ClinVar; IAGP from ClinVar PMID:22522439; IAGP from ClinVar PMID:25741868
- KCNH2: IAGP from ClinVar PMID:25741868
- PTPRT: IAGP from ClinVar; IAGP from ClinVar PMID:25741868
- CPT1A: IAGP from ClinVar PMID:17576681; IAGP from ClinVar PMID:25741868
- MCCC1: IAGP from ClinVar PMID:25741868
- PEX1: IAGP from ClinVar PMID:25741868
- SNX14: IAGP from ClinVar; IAGP from ClinVar PMID:28492532
- SOS1: IAGP from ClinVar PMID:10675333; IAGP from ClinVar PMID:25741868
- DIP2C: IAGP from ClinVar; IAGP from ClinVar PMID:25741868
- COQ8B: IAGP from ClinVar; IAGP from ClinVar PMID:25741868
- LRP4: IAGP from ClinVar PMID:25741868
- TRPC6: IAGP from ClinVar PMID:28492532
- CLDN19: IAGP from ClinVar PMID:25741868
- POLQ: IAGP from ClinVar; IAGP from ClinVar PMID:25741868
- XDH: IAGP from ClinVar; IAGP from ClinVar PMID:25741868
- CLCN2: IAGP from ClinVar PMID:25741868
- TNFRSF13B: IAGP from ClinVar PMID:17576681
- ACTG1: IAGP from ClinVar PMID:24033266
- SPEG: IAGP from ClinVar PMID:25741868
- KCNJ5: IAGP from ClinVar PMID:25741868
- TP53: EXP from CTD PMID:20601955; IAGP from ClinVar PMID:10411893; IAGP from ClinVar PMID:12826609; 2 more | onset, ISO PMID:21854749 | treatment, IAGP PMID:31089155
- POMT1: IAGP from ClinVar PMID:18414213
- DOCK6: IAGP from ClinVar; IAGP from ClinVar PMID:25741868
- DLD: IAGP from ClinVar; IAGP from ClinVar PMID:25741868
- P2RX2: IAGP from ClinVar PMID:24033266
- C2CD3: IAGP from ClinVar; IAGP from ClinVar PMID:25741868
- PDGFRB: IAGP from ClinVar PMID:25741868
- TALDO1: IAGP from ClinVar PMID:25741868
- UBA1: IAGP from ClinVar PMID:25741868
- ARFGEF2: IAGP from ClinVar PMID:25741868
- SLC17A5: IAGP from ClinVar PMID:25741868
- ERBIN: IAGP from ClinVar; IAGP from ClinVar PMID:25741868
- ADSS1: ISO PMID:2560335
- TFR2: IAGP from ClinVar PMID:25741868
- TDP1: IAGP from ClinVar; IAGP from ClinVar PMID:25741868
- PYROXD1: IAGP from ClinVar PMID:25741868
- SOX2: EXP from CTD PMID:26343384
- CEP290: IAGP from ClinVar; IAGP from ClinVar PMID:25741868
- SKIC3: IAGP from ClinVar; IAGP from ClinVar PMID:25741868
- ERCC8: IAGP from ClinVar; IAGP from ClinVar PMID:19894250
- MRPL3: IAGP from ClinVar PMID:25741868
- SIL1: IAGP from ClinVar PMID:25741868
- FAT3: IAGP from ClinVar PMID:25741868
- DYSF: IAGP from ClinVar; IAGP from ClinVar PMID:28492532
- PPP2R3A: IAGP from ClinVar PMID:25741868
- ZFP57: IAGP from ClinVar; IAGP from ClinVar PMID:18414213
- GAA: IAGP from ClinVar PMID:11071489
- CCNF: IAGP from ClinVar; IAGP from ClinVar PMID:25741868
- ALG8: IAGP from ClinVar PMID:25741868
- SPTAN1: IAGP from ClinVar; IAGP from ClinVar PMID:25741868
- SNX10: IAGP from ClinVar PMID:25741868
- COL6A3 (collagen type VI alpha 3 chain): IAGP from ClinVar; IAGP from ClinVar PMID:24033266; IAGP from ClinVar PMID:25741868
- ADK: IAGP from ClinVar PMID:28492532
- EGF: IAGP from ClinVar; IAGP from ClinVar PMID:25741868
- NSMF: IAGP from ClinVar PMID:25741868
- NDUFV1: IAGP from ClinVar PMID:28492532
- HK1: IAGP from ClinVar; IAGP from ClinVar PMID:25741868
- WRN (WRN RecQ like helicase): IAGP from ClinVar; IAGP from ClinVar PMID:17576681; IAGP from ClinVar PMID:28492532
- AP5Z1: IAGP from ClinVar; IAGP from ClinVar PMID:25741868
- TBC1D24: IAGP from ClinVar; IAGP from ClinVar PMID:24033266
- PLOD1: IAGP from ClinVar PMID:28492532
- PIK3CD: IAGP from ClinVar PMID:25741868
- HNF1B: EXP from CTD PMID:39887605
- KNL1: IAGP from ClinVar | treatment, IAGP PMID:31089155
- CSDE1 (cold shock domain containing E1): IAGP from ClinVar; IAGP from ClinVar PMID:28492532
- STAT3: IAGP from ClinVar; IAGP from ClinVar PMID:28492532
- HSPB1: disease progression, IDA PMID:21833720
- CRYZ: IAGP from ClinVar; IAGP from ClinVar PMID:25741868
- TBC1D8B: IAGP from ClinVar; IAGP from ClinVar PMID:25741868
- TRDN: IAGP from ClinVar PMID:24033266
- PALB2 (partner and localizer of BRCA2): IAGP from ClinVar; IAGP from ClinVar PMID:17200668
- KIF5C: IAGP from ClinVar; IAGP from ClinVar PMID:25741868
- CYCS: IAGP from ClinVar PMID:25741868
- PAX3: EXP from CTD PMID:24859338
- ABCD4: IAGP from ClinVar; IAGP from ClinVar PMID:25741868
- FTCD: IAGP from ClinVar PMID:25741868
- SERPINH1 (serpin family H member 1): IAGP from ClinVar PMID:25741868
- HSD17B4: IAGP from ClinVar; IAGP from ClinVar PMID:25741868
- SLC39A13: IAGP from ClinVar PMID:28492532
- KCNAB2: IAGP from ClinVar; IAGP from ClinVar PMID:28492532
- CARD14 (caspase recruitment domain family member 14): IAGP from ClinVar PMID:25741868
- COL11A1: IAGP from ClinVar; IAGP from ClinVar PMID:28492532
- APRT: IAGP from ClinVar PMID:25741868
- ALDH7A1: IAGP from ClinVar; IAGP from ClinVar PMID:25741868
- ZNF667-AS1: EXP from CTD PMID:29707199; IAGP from ClinVar
- CLN3: IAGP from ClinVar; IAGP from ClinVar PMID:25741868
- RECQL4: IAGP from ClinVar PMID:17576681
- CFL2: IAGP from ClinVar PMID:28492532
- TRIP11: IAGP from ClinVar; IAGP from ClinVar PMID:25741868
- SLC6A8: IAGP from ClinVar; IAGP from ClinVar PMID:15154114
- PIGT (phosphatidylinositol glycan anchor biosynthesis class T): IAGP from ClinVar PMID:25741868
- SYT2: IAGP from ClinVar PMID:25741868
- ATM: IAGP from ClinVar PMID:25741868
- SMARCA4: EXP from CTD PMID:26343384; IAGP from ClinVar
- CHD1L: IAGP from ClinVar; IAGP from ClinVar PMID:28492532
- FYB1: IAGP from ClinVar; IAGP from ClinVar PMID:25741868
- OGDH: IAGP from ClinVar; IAGP from ClinVar PMID:28492532
- DEPDC5: IAGP from ClinVar; IAGP from ClinVar PMID:25741868; IAGP from ClinVar PMID:27066554
- DCLRE1B (DNA cross-link repair 1B): IAGP from ClinVar PMID:25741868
- PHYH: IAGP from ClinVar PMID:14974078; IAGP from ClinVar PMID:17576681; IAGP from ClinVar PMID:25741868
- CFAP418: IAGP from ClinVar PMID:28492532
- TTC21B: IAGP from ClinVar; IAGP from ClinVar PMID:28492532
- TPI1: IAGP from ClinVar; IAGP from ClinVar PMID:25741868
- FBLN5: IAGP from ClinVar; IAGP from ClinVar PMID:25741868
- NOTCH1 (notch receptor 1): IAGP from ClinVar; IAGP from ClinVar PMID:15472075
- IFT81: IAGP from ClinVar; IAGP from ClinVar PMID:25741868
- CEP63: IAGP from ClinVar PMID:18414213
- SEC24D: IAGP from ClinVar; IAGP from ClinVar PMID:25741868
- P3H1: IAGP from ClinVar PMID:25741868
- TNXB: IAGP from ClinVar PMID:25741868
- COL5A2: IAGP from ClinVar; IAGP from ClinVar PMID:16199547; IAGP from ClinVar PMID:25741868
- ACTN4: IAGP from ClinVar; IAGP from ClinVar PMID:25741868
- PTPRS: IAGP from ClinVar; IAGP from ClinVar PMID:25741868
- MEFV: IAGP from ClinVar; IAGP from ClinVar PMID:25741868
- AARS2: IAGP from ClinVar; IAGP from ClinVar PMID:25741868
- COL1A1: IAGP from ClinVar PMID:11317364
- USP7: IAGP from ClinVar PMID:28492532
- MANBA: IAGP from ClinVar; IAGP from ClinVar PMID:28492532
- PNPLA8: IAGP from ClinVar PMID:25741868
- CDC14A: IAGP from ClinVar PMID:24033266
- CCL2: ISO PMID:25667449
- DNAH11: IAGP from ClinVar; IAGP from ClinVar PMID:25741868
- CD164: IAGP from ClinVar; IAGP from ClinVar PMID:28492532
- SREBF2: treatment, IAGP PMID:31089155
- DSG2: IAGP from ClinVar PMID:24033266
- COL4A2: IAGP from ClinVar; IAGP from ClinVar PMID:25741868
- ACOT9: IAGP from ClinVar PMID:25741868
- RBPJ: IAGP from ClinVar PMID:25741868
- PKD1L1: IAGP from ClinVar PMID:25741868
- JPH2: IAGP from ClinVar PMID:24033266
- ZCCHC8 (zinc finger CCHC-type containing 8): IAGP from ClinVar PMID:25741868
- CRKL: IAGP from ClinVar PMID:25741868
- DICER1 (dicer 1, ribonuclease III): IAGP from ClinVar; IAGP from ClinVar PMID:25741868
- PRKG1 (protein kinase cGMP-dependent 1): IAGP from ClinVar PMID:25741868
- KCND3: IAGP from ClinVar PMID:11310586
- DOCK2: IAGP from ClinVar; IAGP from ClinVar PMID:25741868
- TGFB3 (transforming growth factor beta 3): IAGP from ClinVar PMID:25741868
- IFNG: EXP from CTD PMID:9794839
- EIF2B3: IAGP from ClinVar PMID:25741868
- BACE2: IAGP from ClinVar; IAGP from ClinVar PMID:25741868
- VPS13A: IAGP from ClinVar; IAGP from ClinVar PMID:25741868
- COX10: IAGP from ClinVar PMID:22592081
- PTPRO: IAGP from ClinVar; IAGP from ClinVar PMID:25741868
- CUBN: IAGP from ClinVar; IAGP from ClinVar PMID:22277662; IAGP from ClinVar PMID:25741868
- FOXP1: IAGP from ClinVar; IAGP from ClinVar PMID:25741868
- EIF2B2 (eukaryotic translation initiation factor 2B subunit beta): IAGP from ClinVar PMID:25741868
- ATRX: IEP PMID:26428317
- ITGA2B: IAGP from ClinVar; IAGP from ClinVar PMID:25741868
- ATAD3A: IAGP from ClinVar; IAGP from ClinVar PMID:25741868
- UBR4: IAGP from ClinVar; IAGP from ClinVar PMID:25741868
- IFT172: IAGP from ClinVar PMID:25741868
- FLNC: IAGP from ClinVar PMID:23109048
- AFG2A: IAGP from ClinVar PMID:28492532
- NBEA: IAGP from ClinVar; IAGP from ClinVar PMID:25741868
- ITCH: IAGP from ClinVar; IAGP from ClinVar PMID:25741868
- PTPRB: IAGP from ClinVar | treatment, IAGP PMID:31089155
- CARD11: IAGP from ClinVar; IAGP from ClinVar PMID:25741868
- TFG: IAGP from ClinVar PMID:25741868
- RYR2 (ryanodine receptor 2): IAGP from ClinVar; IAGP from ClinVar PMID:24033266; IAGP from ClinVar PMID:25741868
- XPC: IAGP from ClinVar; IAGP from ClinVar PMID:18414213; IAGP from ClinVar PMID:25741868
- STAC3: IAGP from ClinVar PMID:28492532
- COL6A2: IAGP from ClinVar; IAGP from ClinVar PMID:12840783
- MFN2: IAGP from ClinVar; IAGP from ClinVar PMID:16043786
- CHEK2: IAGP from ClinVar PMID:15145354
- TRAPPC11: IAGP from ClinVar; IAGP from ClinVar PMID:25741868
- COL4A5: IAGP from ClinVar PMID:10094548; IAGP from ClinVar PMID:10561141; IAGP from ClinVar PMID:24033266
- SAMD11: IAGP from ClinVar; IAGP from ClinVar PMID:25741868
- CCDC78: IAGP from ClinVar PMID:28492532
- TRMU: IAGP from ClinVar; IAGP from ClinVar PMID:25741868
- ATRN: IAGP from ClinVar; IAGP from ClinVar PMID:25741868
- ALPK3: IAGP from ClinVar PMID:28492532
- ITGA7: IAGP from ClinVar; IAGP from ClinVar PMID:24033266; IAGP from ClinVar PMID:25741868
- AHDC1: IAGP from ClinVar PMID:25741868
- KCNQ4: IAGP from ClinVar; IAGP from ClinVar PMID:24033266
- SPG7: IAGP from ClinVar; IAGP from ClinVar PMID:16534102
- PREPL: IAGP from ClinVar PMID:25741868
- RAB3GAP1: IAGP from ClinVar; IAGP from ClinVar PMID:25741868
- RPL26: IAGP from ClinVar PMID:25741868
- GRHL2: IAGP from ClinVar PMID:24033266
- DOCK8: IAGP from ClinVar; IAGP from ClinVar PMID:24033266
- MAML3: EXP from CTD PMID:24859338; IAGP from ClinVar
- AMPD2: IAGP from ClinVar PMID:25741868
- NIPBL: IAGP from ClinVar; IAGP from ClinVar PMID:25741868
- PEX5: IAGP from ClinVar; IAGP from ClinVar PMID:25741868
- VCL: IAGP from ClinVar; IAGP from ClinVar PMID:25741868
- SNAPC4: IAGP from ClinVar; IAGP from ClinVar PMID:25741868
- FAT2: IAGP from ClinVar PMID:28492532
- LSS: IAGP from ClinVar; IAGP from ClinVar PMID:25741868
- COL1A2: IAGP from ClinVar; IAGP from ClinVar PMID:11007540; IAGP from ClinVar PMID:25741868; 1 more
- ATXN3: IAGP from ClinVar PMID:25741868
- PDE10A: IAGP from ClinVar; IAGP from ClinVar PMID:25741868
- ATAD5: IAGP from ClinVar | susceptibility, ISO PMID:21901109
- FLCN (folliculin): IAGP from ClinVar PMID:25741868
- TRIOBP: IAGP from ClinVar PMID:25741868
- ADAMTS10: IAGP from ClinVar; IAGP from ClinVar PMID:25741868
- NDUFV3 (NADH:ubiquinone oxidoreductase subunit V3): IAGP from ClinVar PMID:24033266
- HOMER2: IAGP from ClinVar PMID:25741868
- DCTN1: IAGP from ClinVar PMID:19506225
- PTEN: IAGP from ClinVar PMID:17576681
- KANSL1: IAGP from ClinVar; IAGP from ClinVar PMID:25741868
- SETD2: IAGP from ClinVar; IAGP from ClinVar PMID:25741868
- DRC4 (dynein regulatory complex subunit 4): IAGP from ClinVar PMID:28492532
- ATP8B1: IAGP from ClinVar PMID:25741868
- ACO2: IAGP from ClinVar; IAGP from ClinVar PMID:25741868
- DPYD: IAGP from ClinVar; IAGP from ClinVar PMID:10071185
- DNAJB11: IAGP from ClinVar PMID:25741868
- RUNX2 (RUNX family transcription factor 2): IAGP from ClinVar PMID:25741868
- KIF26B: IAGP from ClinVar; IAGP from ClinVar PMID:25741868
- WNK4: IAGP from ClinVar PMID:25741868
- MEGF8: IAGP from ClinVar; IAGP from ClinVar PMID:28492532
- FKBP10: IAGP from ClinVar; IAGP from ClinVar PMID:25741868
- TCTN1 (tectonic family member 1): IAGP from ClinVar PMID:25741868
- CALM1: IAGP from ClinVar PMID:28492532
- CA8: IAGP from ClinVar PMID:25741868
- PGM2: IAGP from ClinVar; IAGP from ClinVar PMID:25741868
- LHX8: IAGP from ClinVar PMID:25741868
- BMPER (BMP binding endothelial regulator): IAGP from ClinVar; IAGP from ClinVar PMID:28492532
- GPT2: IAGP from ClinVar PMID:25741868
- RNASEH2B: IAGP from ClinVar PMID:25741868
- ADAMTS9: IAGP from ClinVar; IAGP from ClinVar PMID:25741868; IAGP from ClinVar PMID:28492532
- GRIN2B: IAGP from ClinVar; IAGP from ClinVar PMID:25741868
- ACO1: IAGP from ClinVar; IAGP from ClinVar PMID:25741868
- FMN1: IAGP from ClinVar; IAGP from ClinVar PMID:28492532
- WNK1: IAGP from ClinVar PMID:25741868
- GYS1: IAGP from ClinVar PMID:17576681
- MTRR: IAGP from ClinVar; IAGP from ClinVar PMID:25741868
- CTC1 (CST telomere replication complex component 1): IAGP from ClinVar; IAGP from ClinVar PMID:25741868
- SPTBN2 (spectrin beta, non-erythrocytic 2): IAGP from ClinVar PMID:25741868
- B4GALNT1: IAGP from ClinVar; IAGP from ClinVar PMID:25741868
- FRAS1: IAGP from ClinVar; IAGP from ClinVar PMID:25741868
- DNMT1: IAGP from ClinVar PMID:25741868
- ABCA4: IAGP from ClinVar PMID:10090887
- PRKRA: IAGP from ClinVar PMID:25741868
- TTN: IAGP from ClinVar; IAGP from ClinVar PMID:23861362
- VPS13C: IAGP from ClinVar; IAGP from ClinVar PMID:25741868
- EOGT: IAGP from ClinVar PMID:25741868
- WHRN (whirlin): IAGP from ClinVar PMID:24033266
- OTOF: IAGP from ClinVar PMID:16199547
- LDB3: IAGP from ClinVar PMID:25741868
- ITGA4: IAGP from ClinVar; IAGP from ClinVar PMID:25741868
- MDM2: IAGP from ClinVar; IAGP PMID:1614537
- CSF2: EXP from CTD PMID:11605069
- GSTP1: EXP from CTD PMID:17152492
- CDK5RAP2: IAGP from ClinVar; IAGP from ClinVar PMID:25741868
- TP53BP2: IAGP from ClinVar; IAGP from ClinVar PMID:28492532
- TGFB1: IAGP from ClinVar PMID:25741868
- ADCY10: IAGP from ClinVar; IAGP from ClinVar PMID:25741868
- OSBPL2: IAGP from ClinVar; IAGP from ClinVar PMID:24033266
- NT5C3A (5'-nucleotidase, cytosolic IIIA): IAGP from ClinVar; IAGP from ClinVar PMID:25741868
- FAT1: IAGP from ClinVar; IAGP from ClinVar PMID:25741868; IAGP from ClinVar PMID:27993330
- TLR7: IAGP from ClinVar PMID:25741868
- LIG1: IAGP from ClinVar; IAGP from ClinVar PMID:25741868
- FREM1: IAGP from ClinVar; IAGP from ClinVar PMID:25741868
- IFIH1: IAGP from ClinVar; IAGP from ClinVar PMID:25741868
- PIGG (phosphatidylinositol glycan anchor biosynthesis class G (EMM blood group)): IAGP from ClinVar; IAGP from ClinVar PMID:25741868
- PKHD1: IAGP from ClinVar PMID:25741868
- HNRNPU: IAGP from ClinVar; IAGP from ClinVar PMID:28492532
- HEXA: IAGP from ClinVar PMID:16088929
- LCT: IAGP from ClinVar PMID:25741868
- AEBP1: IAGP from ClinVar PMID:25741868
- RIT1: IAGP from ClinVar; IAGP from ClinVar PMID:23765226
- CWF19L1: IAGP from ClinVar PMID:25741868
- B3GLCT: IAGP from ClinVar; IAGP from ClinVar PMID:25741868
- GNAL: IAGP from ClinVar PMID:25741868
- FBN2: IAGP from ClinVar; IAGP from ClinVar PMID:25741868
- SZT2: IAGP from ClinVar; IAGP from ClinVar PMID:25741868
- PHKA2 (phosphorylase kinase regulatory subunit alpha 2): IAGP from ClinVar PMID:17689125
- LTBP4: IAGP from ClinVar; IAGP from ClinVar PMID:28492532
- HSPG2: IAGP from ClinVar; IAGP from ClinVar PMID:25741868
- UTP4 (UTP4 small subunit processome component): IAGP from ClinVar PMID:28492532
- NFKB2: IAGP from ClinVar; IAGP from ClinVar PMID:24033266
- ZC3H4: IAGP from ClinVar; IAGP from ClinVar PMID:25741868
- CCNG1: IEP PMID:27982046 | treatment, IMP PMID:19532136
- PMS1: IAGP from ClinVar; IAGP from ClinVar PMID:28492532
- SORD: IAGP from ClinVar PMID:25741868
- SYNE1: IAGP from ClinVar; IAGP from ClinVar PMID:25401298; IAGP from ClinVar PMID:25741868
- CCDC88C: IAGP from ClinVar; IAGP from ClinVar PMID:18414213
- DDHD1: IAGP from ClinVar; IAGP from ClinVar PMID:28492532
- KDR: IAGP from ClinVar; IEP PMID:15823121
- MARS1: IAGP from ClinVar PMID:25741868
- COL6A1: IAGP from ClinVar; IAGP from ClinVar PMID:17576681; IAGP from ClinVar PMID:25741868
- CDIN1: IAGP from ClinVar PMID:25741868
- GSR: IAGP from ClinVar PMID:28492532
- P3H2: IAGP from ClinVar; IAGP from ClinVar PMID:25741868
- CASP10: IAGP from ClinVar PMID:25741868
- PPIB: IAGP from ClinVar PMID:25741868
- MET: IAGP from ClinVar; IEP PMID:7693339
- DCHS1: IAGP from ClinVar; IAGP from ClinVar PMID:28492532
- MSH6: IAGP from ClinVar PMID:25741868
- SCN11A (sodium voltage-gated channel alpha subunit 11): IAGP from ClinVar PMID:28492532
- NF1 (neurofibromin 1): EXP from CTD PMID:20601955; IAGP from ClinVar; IAGP from ClinVar PMID:16944272
- LAMA3: IAGP from ClinVar; IAGP from ClinVar PMID:28492532
- TBXAS1: IAGP from ClinVar PMID:25741868
- GUCY2C: IAGP from ClinVar PMID:25741868
- VPS45: IAGP from ClinVar PMID:25741868
- AGRN: IAGP from ClinVar; IAGP from ClinVar PMID:25741868
- ANXA11: IAGP from ClinVar PMID:25741868
- OGG1: ISO PMID:16024598
- LAMA2: IAGP from ClinVar; IAGP from ClinVar PMID:12552556
- POLR3A: IAGP from ClinVar; IAGP from ClinVar PMID:25741868
- WDR35: IAGP from ClinVar PMID:28492532
- CYP11B1 (cytochrome P450 family 11 subfamily B member 1): IAGP from ClinVar PMID:15807871
- PIK3CA: EXP from CTD PMID:20601955; IAGP from ClinVar
- PIGO: IAGP from ClinVar PMID:28492532
- SERPINA1: IAGP from ClinVar PMID:10194472
- PECAM1: ISO PMID:21760628
- DNMT3A: IAGP from ClinVar; IAGP from ClinVar PMID:24614070
- NCOR1: IAGP from ClinVar; IAGP from ClinVar PMID:25741868
- FASN: IAGP from ClinVar; IAGP from ClinVar PMID:25741868
- DMD: IAGP from ClinVar; IAGP from ClinVar PMID:18583217; IAGP from ClinVar PMID:25741868
- GPD1L: IAGP from ClinVar; IAGP from ClinVar PMID:25741868
- RNASEH2C (ribonuclease H2 subunit C): IAGP from ClinVar PMID:25500883
- EYS: IAGP from ClinVar; IAGP from ClinVar PMID:17576681
- MED23: IAGP from ClinVar PMID:25741868
- CD33: IAGP from ClinVar PMID:25741868
- SMARCA2: IAGP from ClinVar; IAGP from ClinVar PMID:28492532
- NOS1: IAGP from ClinVar; IAGP from ClinVar PMID:25741868
- AARS1: IAGP from ClinVar PMID:25741868
- ZFYVE27: IAGP from ClinVar PMID:16826525
- MCL1: EXP from CTD PMID:15217956
- TBK1: IAGP from ClinVar PMID:25741868
- PHGDH: IAGP from ClinVar PMID:25741868
- LAMC1: IAGP from ClinVar; IAGP from ClinVar PMID:25741868
- DBT: IAGP from ClinVar; IAGP from ClinVar PMID:25741868
- ADSS2: IAGP from ClinVar; ISO PMID:2560335
- RASGRP2: IAGP from ClinVar PMID:19064721
- ACVRL1: IAGP from ClinVar; IAGP from ClinVar PMID:25741868
- NUP205: IAGP from ClinVar; IAGP from ClinVar PMID:25741868; IAGP from ClinVar PMID:28492532
- MAP3K6 (mitogen-activated protein kinase kinase kinase 6): IAGP from ClinVar; IAGP from ClinVar PMID:25741868
- KDSR: IAGP from ClinVar PMID:25741868
- MME: IAGP from ClinVar PMID:25741868
- CRISPLD2: IAGP from ClinVar; IAGP from ClinVar PMID:25741868
- CEP104: IAGP from ClinVar; IAGP from ClinVar PMID:25741868
- FUS: IAGP from ClinVar; IEP PMID:21658743; IEP PMID:21677541
- DYNC2I2: IAGP from ClinVar PMID:28492532

Disease: sarcoma
A cell type cancer that has material basis in abnormally proliferating cells derives from embryonic mesoderm.
Identifier: DOID:1115
Synonyms: connective and soft tissue neoplasm; sarcomas; tumor of soft tissue and skeleton
Parent terms: is a cell type cancer; is a Connective and Soft Tissue Neoplasms
Child terms with annotated genes: angiosarcoma (22); soft tissue sarcoma (1); bone sarcoma (90); malignant fibrous histiocytoma (4); leiomyosarcoma (18); central nervous system sarcoma (5); breast sarcoma (3); germ cell and embryonal cancer (71); small cell sarcoma (6); fibrosarcoma (16); Ewing sarcoma (15); liposarcoma (8); muscle cancer (72); clear cell sarcoma (1); spindle cell sarcoma (2); carcinosarcoma (3251); alveolar soft part sarcoma (2); uterine corpus sarcoma (1); endometrial stromal tumor (1); synovial sarcoma (11); epithelioid sarcoma (1); dendritic cell sarcoma (1); Kaposi's sarcoma (9); myeloid sarcoma (3); Phyllodes Tumor (18); Experimental Sarcoma (9); undifferentiated sarcoma (5)
